Relations of Homo sapiens CYRIA in curated interaction databases, through Pathway Commons

CYRIA interacts with CYRIB (IntAct/BioGRID) [PMID 26186194, 28514442, 33961781]; GPM6A (BioGRID) [PMID 33961781]; LCOR (IntAct) [PMID 35914814]; MAPT (IntAct) [PMID 35063084]; TRIM67 (BioGRID) [PMID 36215168].